Organism: Drosophila melanogaster
Source: Gene Ontology annotations
Aspect: biological process
Evidence codes: IMP mutant phenotype

Genes annotated directly (2):
- Cds (CDP-diacylglycerol synthase): involved in, IMP PMID:24603715
- PIP5K59B (Phosphatidylinositol 4-phosphate 5-kinase 59B): involved in, IMP PMID:25633995

GO term: positive regulation of phosphatidylinositol biosynthetic process
Any process that increases the frequency, rate or extent of the chemical reactions and pathways resulting in the formation of phosphatidylinositol.
Identifier: GO:0010513
Parent terms: is a regulation of phosphatidylinositol biosynthetic process; is a positive regulation of phospholipid biosynthetic process
Regulates: positively regulates phosphatidylinositol biosynthetic process
